Gene class: Branched-chain amino acid biosynthesis
Species: Homo sapiens
Database: Human Protein Atlas

Genes (2):
- BCAT1 (branched chain amino acid transaminase 1)
- BCAT2 (branched chain amino acid transaminase 2)
